Gene list: STAT3
Species: Homo sapiens
Database: Harmonizome dataset TRANSFAC Curated Transcription Factor Targets
Description: signal transducer and activator of transcription 3 (acute-phase response factor). The protein encoded by this gene is a member of the STAT protein family. In response to cytokines and growth factors, STAT family members are phosphorylated by the receptor associated kinases, and then form homo- or heterodimers that translocate to the cell nucleus where they act as transcription activators. This protein is activated through phosphorylation in response to various cytokines and growth factors including IFNs, EGF, IL5, IL6, HGF, LIF and BMP2. This protein mediates the expression of a variety of genes in response to cell stimuli, and thus plays a key role in many cellular processes such as cell growth and apoptosis. The small GTPase Rac1 has been shown to bind and regulate the activity of this protein. PIAS3 protein is a specific inhibitor of this protein. Three alternatively spliced transcript variants encoding distinct isoforms have been described. [provided by RefSeq, Jul 2008] (NCBI Entrez Gene Database, 6774)
Link: http://www.ncbi.nlm.nih.gov/gene/6774
Set type: transcription factor
Association: target gene-transcription factor associations from low-throughput or high-throughput transcription factor functional studies
Measurement: association by data aggregation

Genes (166):
ADM2, ALKBH6, AP1S2, AP2B1, APBA1, ARAP2, ARF3, ARHGAP8, ARL6IP6, ARX, ASIC2, ASIC4, ASXL1, BCAM, BCL7A, BMI1, BMP4, BNC1, BTBD1, CA10, CALU, CAPZA1, CCL2, CCN2, CERT1,
CHRM1, CISH, CLDN5, CPA4, CPLX2, CRTAC1, CYP26A1, DDIT3, DIPK2B, EGR1, EGR3, EIF4E, EIF4G1, EIF5A, ELMO1, EPHA7, FBN2, FBXL3, FLRT1, FOSB, FOXO4, FUT8, GABRB1, GEN1, GPC3,
GPHN, GRIN2D, HEYL, HNRNPR, HOXB13, HOXB4, HOXB9, HOXC4, HOXC6, HS6ST3, ICAM1, IFT43, IL18BP, IRF1, IRX5, KAZALD1, KCNH3, KCNN2, KCNN3, KCNT2, KIRREL3, KMT2A, KPNB1, LRP2, LTA,
LTBP1, MAFF, MAML1, MATN4, MEIS2, MID1IP1, MIR22HG, MIS12, MNT, MOB3C, MTMR14, MTPAP, MYT1, NAPB, NAV2, NCAM1, NCOA5, NDST2, NELL2, NFAM1, NPAS4, NR1D1, PCBP4, PGF, PPFIA2,
PROS1, PTMS, RBPJ, RBPJL, REM2, RGS3, RND1, RNF213, RPUSD4, S100A14, SCUBE3, SDC1, SDHAF2, SENP3, SERPING1, SET, SGMS1, SHOX2, SLC35A5, SLC38A5, SLC68A1, SLCO5A1, SMG7, SP6, SPON1,
SPTBN2, ST7L, SV2B, TAOK1, TAOK2, TCF7L2, TJAP1, TM9SF1, TMEM158, TMEM229B, TMEM37, TNFSF18, TNRC6A, TRAF4, TRIB2, TRIP10, TSC22D4, UBE4B, UBR1, UBR5, UBTF, UPK2, UQCRFS1, VCL, VEZF1,
VIP, VSNL1, WDR81, WEE1, WNT4, YY1, ZBTB11, ZBTB17, ZBTB25, ZBTB9, ZC3H18-DT, ZFYVE9, ZHX2, ZNF112, ZNF296, ZSWIM8
